Curated Gene Ontology annotations of one organism
Evidence codes: ISS sequence or structural similarity

mitochondrial inner membrane (cellular component, GO:0005743)
- MT-CYB (Cytochrome b): located in, ISS

Organism: Tamias minimus
